microRNA set: palmitoleoyltransferase activity (GO:1990698)
Species: Homo sapiens
Database: miEAA, GO Annotations indirect mature

microRNAs (12):
- hsa-miR-124-3p
- hsa-miR-147a
- hsa-miR-2113
- hsa-miR-3650
- hsa-miR-4455
- hsa-miR-5010-3p
- hsa-miR-574-5p
- hsa-miR-6134
- hsa-miR-6818-5p
- hsa-miR-6867-5p
- hsa-miR-7854-3p
- hsa-miR-8070
